myosclerosis
Homo sapiens, GenCC gene-disease validity submissions

Identifier: MONDO:0009714

Genes (1):
- COL6A2 (collagen type VI alpha 2 chain): supportive (autosomal recessive, Orphanet) PMID:18852439
